abnormal kidney morphology
Rattus norvegicus, Rat Genome Database, Mammalian Phenotype annotations

any structural anomaly of either of the two excretory organs that filter wastes (especially urea) from the blood and excrete them and water in urine

Identifier: MP:0002135
Synonyms: abnormal renal morphology
Parent terms: is a abnormal renal/urinary system morphology
Child terms with annotated genes: abnormal kidney cortex morphology (13); abnormal kidney vasculature morphology (1); abnormal kidney size (14); nephrolithiasis (1); kidney cyst (2); abnormal nephron morphology (15); renal fibrosis (10); abnormal kidney pelvis morphology (1); abnormal kidney collecting duct morphology (1); abnormal kidney epithelium morphology (2); abnormal kidney interstitium morphology (6); abnormal kidney superoxide dismutase level (1)

Genes whose perturbation gives this phenotype (2):
- Fh (fumarate hydratase): PMID:27556703
- Ren (renin): PMID:21242461

Further genes annotated to more specific terms (30):
Abcb1a, Add3, Ahr, Anks6, Atp7b, C5, Col4a5, Ctns, Ednra, Ednrb, Egfr, Gja8, Gla, Hsd11b2, Lepr, Mc4r, Mir146b, Mir542, Mmp2, Nek8, Nppc, Nr4a1, Odc1, P2ry2, Shc1,
Sod3, Tmem67, Trpc6, Vdr, Vkorc1
